Organism: Xenopus laevis
Source: Gene Ontology annotations
Aspect: biological process
Evidence codes: IEA electronic annotation

Genes annotated directly (1):
- cd40.S (CD40 molecule, TNF receptor superfamily member 5 S homeolog): acts upstream of or within, IEA

Further genes annotated to more specific terms (10):
rnf8.S nbn.L rnf8.L rag1.L rag1.S sanbr.L rag2.S rabl3.S rnf168.L batf.L

GO term: B cell activation
The change in morphology and behavior of a mature or immature B cell resulting from exposure to a mitogen, cytokine, chemokine, cellular ligand, or an antigen for which it is specific.
Identifier: GO:0042113
Synonyms: B lymphocyte activation; B-cell activation; B-lymphocyte activation
Parent terms: is a lymphocyte activation
Child terms with annotated genes: B cell activation involved in immune response (6); B cell differentiation (4)
